Gene set: MP_ABNORMAL_HINDLIMB_JOINT_MORPHOLOGY
Species: Mus musculus
Database: MSigDB 2026.2.Mm, Mammalian Phenotype Ontology
Description: any structural anomaly of any limb joint that is part of a hindlimb
Exact source: MP:0030808

Members (20):
- Ank (progressive ankylosis)
- Asah1 (N-acylsphingosine amidohydrolase 1)
- Bmal1 (basic helix-loop-helix ARNT like 1)
- Bpnt2 (3'(2'), 5'-bisphosphate nucleotidase 2)
- Ccn3 (cellular communication network factor 3)
- Col11a1 (collagen, type XI, alpha 1)
- Col1a2 (collagen, type I, alpha 2)
- Col9a1 (collagen, type IX, alpha 1)
- Comp (cartilage oligomeric matrix protein)
- Enpp1 (ectonucleotide pyrophosphatase/phosphodiesterase 1)
- Fgf9 (fibroblast growth factor 9)
- Fign (fidgetin)
- Gsc (goosecoid homeobox)
- Hoxc10 (homeobox C10)
- Ids (iduronate 2-sulfatase)
- Idua (iduronidase, alpha-L)
- Mdga2 (MAM domain containing glycosylphosphatidylinositol anchor 2)
- Pbx4 (pre B cell leukemia homeobox 4)
- Phex (phosphate regulating endopeptidase homolog, X-linked)
- Zeb1 (zinc finger E-box binding homeobox 1)
